pentose phosphate pathway - oxidative phase
Rattus norvegicus, Rat Genome Database Pathway Ontology annotations

The oxidative (linear) phase of the pentose phosphate pathway involves the oxidation and decarboxylation of glucose-6-phosphate to produce the 5 carbon sugar ribulose-5-phosphate with the generation of NADPH.

Identifier: PW:0000573
Parent terms: is a glucose oxidation pathway; part of pentose phosphate pathway
Evidence codes: IDA direct assay; ISO sequence orthology

Genes annotated directly (3):
- Pgd (phosphogluconate dehydrogenase): ISO PMID:15466941
- Pgls (6-phosphogluconolactonase): IDA PMID:971315
- G6pd (glucose-6-phosphate dehydrogenase): ISO PMID:15466941
